# proton-transporting V-type ATPase, V1 domain

Organism: Candida tropicalis MYA-3404
Source: Gene Ontology annotations
Aspect: cellular component
Evidence codes: IEA electronic annotation

A protein complex that forms part of a proton-transporting V-type ATPase and catalyzes ATP hydrolysis. The V1 complex consists of: (1) a globular headpiece with three alternating copies of subunits A and B that form a ring, (2) a central rotational stalk composed of single copies of subunits D and F, and (3) a peripheral stalk made of subunits C, E, G and H. Subunits A and B mediate the hydrolysis of ATP at three reaction sites associated with subunit A.

Genes annotated directly (3):
- VMA2 (H(+)-transporting V1 sector ATPase subunit B): part of, IEA
- VMA7 (H(+)-transporting V1 sector ATPase subunit F): part of, IEA
- VMA5 (H(+)-transporting V1 sector ATPase subunit C): part of, IEA

Further genes annotated to more specific terms (1):
- VMA13 (H(+)-transporting V1 sector ATPase subunit H)

Identifier: GO:0033180
Parent terms: is a proton-transporting two-sector ATPase complex, catalytic domain; part of proton-transporting V-type ATPase complex
Child terms with annotated genes: vacuolar proton-transporting V-type ATPase, V1 domain (1)
